GO term: negative regulation of hippo signaling
Species: Mus musculus
Database: Gene Ontology annotations
Description: Any process that stops, prevents, or reduces the frequency, rate or extent of hippo signaling.
Identifier: GO:0035331
Synonyms: negative regulation of hippo signaling pathway
Parent terms: is a regulation of hippo signaling; is a negative regulation of intracellular signal transduction
Regulates: negatively regulates hippo signaling
Aspect: biological process
Evidence codes: IBA biological aspect of ancestor; IDA direct assay; IEA electronic annotation; IMP mutant phenotype; ISO sequence orthology; ISS sequence or structural similarity

Genes annotated directly (15):
- Cit (citron): involved in, ISO
- Dlg5 (discs large MAGUK scaffold protein 5): involved in, IMP PMID:28087714; IBA; IEA; ISO
- Mapk14 (mitogen-activated protein kinase 14): involved in, ISO
- Mark3 (MAP/microtubule affinity regulating kinase 3): involved in, ISS; ISO
- Mob4 (MOB family member 4, phocein): involved in, ISS; IEA; ISO
- Ppp2ca (protein phosphatase 2 (formerly 2A), catalytic subunit, alpha isoform): involved in, ISS; IEA; ISO
- Ppp2r1a (protein phosphatase 2, regulatory subunit A, alpha): involved in, ISS; ISO
- Sav1 (salvador family WW domain containing 1): acts upstream of or within, ISO
- Shank2 (SH3 and multiple ankyrin repeat domains 2): involved in, ISO
- Sike1 (suppressor of IKBKE 1): involved in, ISS; IEA; ISO
- Slmap (sarcolemma associated protein): involved in, ISS; IBA; ISO
- Strip2 (striatin interacting protein 2): involved in, IBA
- Strn3 (striatin, calmodulin binding protein 3): involved in, ISS; ISO
- Strn4 (striatin, calmodulin binding protein 4): involved in, IBA; IEA; ISO
- Vgll4 (vestigial like family member 4): involved in, IDA PMID:27720608; IEA; ISO

Genes annotated directly: involved in, IEA; ISO (7):
- Sirt1 (sirtuin 1)
- Src (src proto-oncogene, non-receptor tyrosine kinase)
- Wwc1 (WW, C2 and coiled-coil domain containing 1)
- Yap1 (yes-associated protein 1)
- Wwc2 (WW, C2 and coiled-coil domain containing 2)
- Map2k3 (mitogen-activated protein kinase kinase 3)
- Vcp (valosin containing protein)

Genes annotated directly: involved in, ISS; IBA; IEA; ISO (4):
- Wtip (WT1 interacting protein)
- Ajuba (ajuba LIM protein)
- Strip1 (striatin interacting protein 1)
- Limd1 (LIM domains containing 1)
